Cell type: Pan-epithelial cell, Embryo
Species: Mus musculus
Database: CellMarker 2.0
Papers: High-Spatial-Resolution Multi-Omics Sequencing via Deterministic Barcoding in Tissue. Cell 2020 (PMID 33188776)
Tissue: Embryo
Condition: normal

Marker genes (1):
- Epcam (epithelial cell adhesion molecule): experiment (PMID 33188776)
